Organism: Homo sapiens
Source: Gene Ontology annotations
Aspect: biological process
Evidence codes: IEA electronic annotation

Genes annotated directly (1):
- GHR (growth hormone receptor): involved in, IEA

Further genes annotated to more specific terms (32):
- ADCY3 (adenylate cyclase 3)
- AGRP (agouti related neuropeptide)
- BBS2 (Bardet-Biedl syndrome 2)
- BBS4 (Bardet-Biedl syndrome 4)
- CARTPT (CART prepropeptide)
- CYP27B1 (cytochrome P450 family 27 subfamily B member 1)
- FBN1 (fibrillin 1)
- GDF15 (growth differentiation factor 15)
- GFRAL (GDNF family receptor alpha like)
- GHRL (ghrelin and obestatin prepropeptide)
- GHSR (growth hormone secretagogue receptor)
- GPR45 (G protein-coupled receptor 45)
- KANK2 (KN motif and ankyrin repeat domains 2)
- LEP (leptin)
- MC4R (melanocortin 4 receptor)
- MGRN1 (mahogunin ring finger 1)
- MKKS (MKKS centrosomal shuttling protein)
- MN1 (MN1 proto-oncogene, transcriptional regulator)
- MT-RNR1 (mitochondrially encoded 12S RNA)
- NENF (neudesin neurotrophic factor)
- NPFF (neuropeptide FF-amide peptide precursor)
- NPY (neuropeptide Y)
- NR1H4 (nuclear receptor subfamily 1 group H member 4)
- POMC (proopiomelanocortin)
- PPARA (peroxisome proliferator activated receptor alpha)
- PRKCG (protein kinase C gamma)
- RXRA (retinoid X receptor alpha)
- SNAI2 (snail family transcriptional repressor 2)
- SNW1 (SNW domain containing 1)
- SPX (spexin hormone)
- UCN (urocortin)
- VDR (vitamin D receptor)

GO term: regulation of response to nutrient levels
Any process that modulates the frequency, rate or extent of a response to nutrient levels.
Identifier: GO:0032107
Parent terms: is a regulation of response to stimulus
Regulates: regulates response to nutrient levels
Child terms with annotated genes: regulation of nitrogen utilization (1); regulation of response to food (23); negative regulation of response to nutrient levels (17); positive regulation of response to nutrient levels (7); regulation of carbohydrate utilization (1); regulation of vitamin D receptor signaling pathway (7)
